Gene set: SKMG1
Species: Homo sapiens
Database: Harmonizome dataset DepMap CRISPR Gene Dependency
Description: Astrocytoma cell line (Cancer Dependency Map)
Link: https://depmap.org/portal/cell_line/ACH-002304
Set type: cell line
Association: gene-cell line associations by sensitivity of cell line to gene knockdown
Measurement: relative cell proliferation

Genes (845):
CAMP, PLAC1, CCR3, TSEN15, LAMB2, BPIFB6, LRRK2, ZNF585B, SEC11A, CBL, FAM3D, AMTN, PLEKHA3, OPRK1, ABI3BP, ASTE1, FCGR2A, PLXNB1, WIF1, ZNF624, GNPAT, OCIAD1, CHCHD6, CYP7A1, ZNF318,
REDIC1, ZNF829, ROS1, TEX264, TNFSF10, ACSS3, KRTAP12-3, VSIG4, VAMP5, RAMP3, ALS2CL, APPL2, EVI2A, LCE3B, OCM, CCDC71, CASR, LRRC2, HEMK1, BHMT2, CACNA2D2, AMT, DNAL4, POLI, ALOX12B,
ZFP14, ZNF362, GALM, TRAF6, RBM15B, FAM149B1, MPLKIP, NPR2, ADGRL2, KDM5B, UBA7, ZNF589, ADAMTS20, CST2, USB1, GSTK1, LBR, RAPGEF6, MTCL2, M1AP, PKHD1, PIGN, WFDC9, CHUK, KLHL31,
CIMIP7, STEAP1B, ALG10, CATSPER2, KLHDC8B, FAT4, NTN1, ZNF532, SCARB2, ALPK1, ZNF747, OSBP2, P2RY2, PFKFB4, HTR2A, CLDND1, ATP4A, MATN2, OAS1, GAS6, DALRD3, ASL, GLYATL1, IQCF3, RHOT1,
GRTP1, MXRA5, PSG3, COL14A1, INO80C, MAP3K10, CBLB, XG, PABPC1L, ZMYND10, F7, RASGEF1B, AANAT, INVS, IKBKB, SLC60A2, GBX2, CARD10, RWDD3, CCR9, MORF4L1, RIC3, COTL1, MCOLN3, CLCN4,
NPHP3, TREX1, PGM1, BMP10, IFT74, GPR37L1, DOCK7, FAM221B, PTGIS, VSTM2L, ACTR3B, WDR38, MYOZ2, CCDC40, GPR160, HEATR4, TRH, MACO1, GGA2, KRTAP19-2, IL17C, CTDSPL2, CHSY3, SUSD2, TK1,
OPRD1, MCTS1, TDG, BCKDK, GDPD4, ANKS1B, ALDH2, EPCIP, KLF12, MEIS3, MAP2K7, RPUSD2, LEO1, TMPRSS7, PARP14, NEK8, ACOT8, CRHR2, STEAP3, DNAJB8, TOLLIP, OTOP2, MPI, MTMR6, MAP3K7,
TMIE, FLRT1, NPFF, EGLN3, ACTL7A, GOLM2, FLCN, NECTIN3, XPNPEP2, SLC5A7, CLIP3, GFI1B, NAA80, ASIC3, C8orf48, PIGG, METAP1D, MORC2, ZBTB20, IKBKG, APOF, TFG, IFT27, FYCO1, CNR2,
KRTAP13-3, TTBK2, ARL2BP, GRAMD2A, SPMIP8, CACHD1, ATG9A, NLGN1, TMEM79, IDI1, SPAG4, LPCAT4, CYB561D2, MSRB3, SLC35A2, CLDND2, ARHGEF19, HYAL3, CDHR4, EPHX4, KLHL28, GAA, MIF4GD, CFHR2, DTX3L,
KCNH3, LIMK2, ANKRD34A, YAF2, C12orf75, MINAR2, COL9A2, SP2, PRR5, GIT1, NAXD, TLCD4, DHRS13, NCOA5, PIGC, OCEL1, LRRC73, ITGA2B, ITPR2, ZKSCAN3, AFMID, BSN, GGCX, LRRC57, GPBP1,
ERF, TLR5, RUNX2, NRAS, SFTPA1, USP32, TNFRSF25, SLC17A5, ESYT2, BRPF3, LEPR, DHRS4, NCF2, YIPF5, ABL2, NTMT1, PRKAR2A, BGLAP, TUT4, NACAD, FLYWCH1, PTPN3, SULF1, CXCR6, SENP7,
LEFTY1, ZNF638, SLC2A11, POMGNT1, REG1B, MANBAL, SHISA5, TRIR, AVIL, RIOK3, GNPDA2, NICN1, CACNG5, LRP4, GEM, CCDC47, FGL2, MTERF3, PRSS50, DENND6A, SACK1B, SLC25A20, UBE3D, DUS4L, LSAMP,
DCAF4L2, ABCA8, CCNP, CFAP45, CCDC80, CLVS2, CBX1, B4GALNT1, NDUFA3, PTGIR, OPN1LW, DEFB115, SGSM2, POFUT4, KIAA0232, EMC2, LMNB1, PIPOX, TOB1, PRKAR1A, TMEM263, PSMB11, LBHD1, GGTLC1, KPNA4,
SLC4A8, PPOX, RPS6KB2, SLC5A5, MATN1, MMUT, SETD1B, RANBP3L, MEGF9, CCDC87, S100A6, RNF31, ANKS6, H3C2, CTRC, SHISAL2A, EPHB2, GYG2, SPCS1, NFKBIB, ZNF285, PROM2, SLC16A1, PRPH, BIVM,
EEF2K, SCML4, CD5L, MCF2L, FBP1, PAK2, OLA1, ARSL, STBD1, RIMS4, STS, TMEM70, P4HTM, ARSD, HS3ST4, MACROH2A2, PARK7, RELN, ACTR5, CPA3, ANXA2, PPARD, WDR89, CYP1A1, DYNLL2,
APLF, GPA33, CPNE1, SHMT2, ILDR1, DENND10, APOA2, SPN, CLEC12A, PLEKHO1, ZSWIM8, KDELR2, TTC32, ENPP7, SLC2A5, NIPAL4, F10, OS9, TUFT1, TPD52L2, NPC1L1, C2orf66, ATP6V1G2, CDK5RAP3, MEGF10,
QSOX2, YIPF3, R3HDM1, SH3BP1, SULT2B1, RNF123, SLC13A1, ZNF511, MICU3, REG1A, PHF20, LHFPL1, TRO, DCAF17, GOLT1B, CCDC9, SEC23A, AQP11, PTTG2, QRICH1, OSBPL7, AMBN, SGTA, CRISP2, FATE1,
STRA8, ACOT11, PIGU, MYO9B, ZNF575, RFX2, HSD17B3, SLC5A12, TBC1D10B, LAMTOR1, TRAPPC13, NCEH1, SMIM5, DHX35, SCFD2, LECT2, MAPK8IP1, MTFR1, GNB2, CHCHD5, FUBP1, EPM2A, CFAP91, ADRA2B, NPL,
ATP6V0A4, RBM5, CAP2, DNAAF5, TEX46, DISP1, CFAP61, CCDC157, CHRM1, CUL9, BAZ2A, ATP6V1E2, ESD, DCLK2, COQ7, ASS1, NENF, BRME1, ESCO2, P4HA1, TMCO6, PDE10A, SLC25A44, GRIP1, ANO8,
DNAJC19, ARL4A, RDH11, CAPN1, CELA2B, TCTA, KCNJ10, SOST, FAM25A, NYAP2, RPRD2, MAPKAP1, PTH, TENT4A, BAG5, RBM6, TRAF5, SHC4, BPIFB1, ZNF236, DLK2, HSF4, PLK3, CERS4, OMA1,
PLEKHM2, RBPJL, BCAS3, MORN1, H3-3B, HYAL1, SYNRG, CDC25A, CNNM2, LGALS3BP, TAMALIN, NDUFA9, BCAS4, NEUROD2, GALT, IP6K1, BSDC1, CDH2, HNRNPD, TGOLN2, POLK, SALL3, MYRF, ZNF263, EFHD2,
CD244, ZNF658, ACAD9, LYPD5, SPECC1L, AQP10, BRINP2, CCDC69, AIPL1, DNPH1, CBFB, DUS3L, ACSF2, KRT34, KDM3A, VPS13A, FOXN4, INPP5K, GNB1, GALE, TPGS2, ATPAF2, EPHA8, CNTN3, DNAH1,
CDCP2, C2orf68, SOHLH1, ABTB1, POLH, H1-8, NDUFS7, COL7A1, SAFB2, RAB18, BOC, CHDH, TMED1, PTPN13, MYOC, OTULINL, GPR161, RGS16, LRRC14, LAGE3, TEAD1, INKA1, MYO18B, SETD7, FRMPD1,
KMT2E, ORC2, PAGE1, CDR2, MRPL40, KDM2B, ELMOD3, RBBP7, CEP97, KRT39, TMEM62, ANKRD7, GIT2, RUNDC3A, INPP5F, RNF41, ENOSF1, CGA, RNF138, ZNF648, ITPK1, RB1CC1, FICD, NCDN, CYBA,
TMUB1, USP14, CWF19L1, SLA2, MYL3, TRMT1, XCR1, CD300LF, MPP2, CFAP97D1, C6orf132, FBXW12, KIR2DL3, EFCC1, JPT1, CASTOR1, LRRC55, STK11, SLC30A7, LEMD2, INTS13, NT5DC2, SDF2, CCDC144A, ALKBH8,
IGSF23, PAK4, TUBA4A, BAZ1B, HAT1, RAB20, NACC2, RAD50, ANKFN1, ZC3H6, MAPK1, DHX30, STEEP1, TEKT4, RASSF5, SHOC2, SLC13A2, MALT1, DIDO1, GGA3, CHAD, RELL2, TBC1D16, TMEM126B, LAMA2,
CKS2, LMNA, RNF114, MAP7D2, ARFGEF3, GP9, BDNF, MAPKBP1, SPMIP10, SH2D5, EFCAB14, HOXB8, PSAP, WDR6, RASGRP2, RSPH9, AOX1, NINJ1, NISCH, KHK, KLF15, DIAPH3, ZNF225, DOK7, GATAD2A,
RASSF6, FCRLB, RNF11, C3orf38, PRIMA1, IL36A, YTHDF2, BCAR3, RHBDF2, USP17L10, PEF1, MRPL2, PTDSS1, GLRX3, HINT2, MYO1A, DPH6, EIF4H, PRR16, PUM1, LHX4, ZNF646, MUC22, MT1B, SMG8,
PPP1R37, SVBP, CENPO, TRMT6, PCSK5, FAM174B, CCDC12, CD63, PYM1, FSTL1, AQP6, HOXA9, USP19, MUSK, TRAPPC6A, DARS2, DLL4, ABCG2, C18ORF21, TAB2, GADD45G, NMU, TMEM235, CD40, TMC6,
ARHGEF39, CHFR, CDS2, IRAK4, NME9, PSG8, ADGRF1, CD99L2, CORO1B, PTPRF, GCSH, NHLH2, CPA6, TBC1D22B, EML5, DNAH3, TMEM141, RIOX2, CD8A, CYP26C1, DMWD, PLA2G4E, TXNRD2, AK5, PFKFB1,
GGACT, VAMP2, REEP5, EFNB3, ZNF148, TLE5, NOL4L, CCDC180, STAC2, PUDP, NEXMIF, DOLK, TRMT61A, ALKAL1, SRC, PCDH20, WAC, IL17RB, EIF5AL1, MPRIP, CDC42SE1, LMAN1L, RNF222, SPATS1, POR,
NECAB2, DAXX, PRADC1, SPDYE4, NAA35, ARPC5L, NRG2, DRD1, LIX1L, DAG1, TIAM2, IMPA1, NCKIPSD, MAPK3, CCDC51, METTL26, CERS1, SEMA4A, MRPL44, DDIT4, STXBP5L, NAALADL1, CTH, FADS1, PIK3IP1,
ERCC6L, TSPAN15, RND2, GLT8D1, LBX1, ADRA1B, ARMCX1, IWS1, CELSR3, ST3GAL1, PRKCH, SLC35E1, TTL, ARHGAP33, MRPL46, CD300LG, GPR155, PPM1H, EDEM3, ATP5IF1, RBPJ, ATP5MC2, COA6, C17orf58, TEX38,
OCRL, ATP23, DNAJC5B, MAS1, ARSF, HLA-DMB, TRIM42, EPB41, NBEAL2, H1-10, CRACD, CYBRD1, CTPS2, IQCF6, AMER3, SYNGR2, BRI3, KHDC4, TMEM151B, MRPL11
